# embryonic camera-type eye morphogenesis

Organism: Rattus norvegicus
Source: Gene Ontology annotations
Aspect: biological process
Evidence codes: IEA electronic annotation; ISO sequence orthology

The process in which the anatomical structures of the eye are generated and organized during embryonic development.

Genes annotated directly (1):
- Tbx2 (T-box transcription factor 2): involved in, IEA; ISO

Genes annotated directly: acts upstream of or within, ISO (10):
- Bmp7 (bone morphogenetic protein 7)
- Cited2 (Cbp/p300 interacting transactivator with ED-rich tail 2)
- Cryaa (crystallin, alpha A)
- Ihh (Indian hedgehog signaling molecule)
- Lrp6 (LDL receptor related protein 6)
- Pax6 (paired box 6)
- Sp1 (Sp1 transcription factor)
- Sp3 (Sp3 transcription factor)
- Tfap2a (transcription factor AP-2 alpha)
- Zeb1 (zinc finger E-box binding homeobox 1)

Genes annotated directly: involved in, ISO (6):
Foxf2, Fzd5, Hipk1, Hipk2, Kdm2b, Th

Further genes annotated to more specific terms (11):
Aldh1a1, Aldh1a3, Arid1a, Frs2, Pax2, Phactr4, Prox1, Six3, Sox11, Stra6, Twist1

Identifier: GO:0048596
Parent terms: is a embryonic eye morphogenesis; part of embryonic camera-type eye development; part of camera-type eye morphogenesis
Child terms with annotated genes: optic vesicle morphogenesis (2); embryonic camera-type eye formation (11)
